# HP_ABNORMAL_GLOMERULAR_VISCERAL_EPITHELIAL_CELL_MORPHOLOGY

Organism: Homo sapiens
Source: MSigDB 2026.2.Hs, Human Phenotype Ontology

Abnormal glomerular visceral epithelial cell morphology. Any structural anomaly of the podocyte, which is a highly specialized cell of the Bowman capsule and which forms multiple interdigitating foot processes. Podocytes are interconnected by slit diaphragms and cover the exterior basement membrane surface of the glomerular capillary. [PMID:10662721, PMID:26918173]

Members (10):
AVIL, DAAM2, DGKE, EMP2, KIRREL1, LAMB2, NOS1AP, SGPL1, YRDC, ZAP70

Exact source: HP:0031265
